Organism: Saccharomyces cerevisiae
Source: YeastEnrichr library GO Biological Process 2018
Set type: genes annotated to a Gene Ontology biological process

Genes (11):
ATG20, ENT3, ENT5, RCY1, SNX4, TCA17, TRS120, TRS130, YPT1, YPT31, YPT32

Set: early endosome to Golgi transport (GO:0034498)
